Organism: Caenorhabditis elegans
Source: WormEnrichr library RNAi Phenotypes WormBase 2018
Set type: genes associated with a phenotype

Genes (13):
- mdt-15 (Mediator of RNA polymerase II transcription subunit 15)
- ric-8 (Chaperone ric-8;Synembryn;Synembryn-A)
- cct-7 (T-complex protein 1 subunit eta)
- fasn-1 (Fatty acid synthase)
- stc-1 (Heat shock 70 kDa protein 13)
- R12B2.6 (uncharacterized protein)
- chc-1 (putative clathrin heavy chain 1)
- let-711 (CCR4-NOT transcription complex subunit let-711)
- unc-70 (Spectrin beta chain)
- R12B2.13 (uncharacterized protein)
- let-70 (Ubiquitin-conjugating enzyme E2 2)
- mdf-1 (uncharacterized protein)
- sca-1 (Calcium-transporting ATPase)

Set: organism starvation response variant WBPhenotype:0000147
